Patella aplasia-hypoplasia
Homo sapiens, Enrichr library DisGeNET

Set type: genes associated with a disease
Resource: https://www.disgenet.org

Genes (16):
- SOX11 (SRY-box transcription factor 11)
- RECQL4 (RecQ like helicase 4)
- RBM8A (RNA binding motif protein 8A)
- SMARCB1 (SWI/SNF related BAF chromatin remodeling complex subunit B1)
- ARID1B (AT-rich interaction domain 1B)
- LMX1B (LIM homeobox transcription factor 1 beta)
- ARID2 (AT-rich interaction domain 2)
- ORC6 (origin recognition complex subunit 6)
- CDC45 (cell division cycle 45)
- ARID1A (AT-rich interaction domain 1A)
- ORC1 (origin recognition complex subunit 1)
- SMARCA4 (SWI/SNF related BAF chromatin remodeling complex subunit ATPase 4)
- TBX4 (T-box transcription factor 4)
- SMARCE1 (SWI/SNF related BAF chromatin remodeling complex subunit E1)
- GDF5 (growth differentiation factor 5)
- FKBP10 (FKBP prolyl isomerase 10)
